# Cytotoxic Cerebral Edema

Organism: Homo sapiens
Source: DisGeNET, curated associations
Class: Pathologic Function

Associated genes (8):
- MMP9 (matrix metallopeptidase 9): score 0.30; CTD; 1 papers
- MYLK (myosin light chain kinase): score 0.30; CTD; 1 papers
- NOS2 (nitric oxide synthase 2): score 0.30; CTD; 1 papers
- PLAU (plasminogen activator, urokinase): score 0.30; CTD; 1 papers
- S100B (S100 calcium binding protein B): score 0.30; CTD; 1 papers
- TNF (tumor necrosis factor): score 0.30; CTD; 1 papers
- NTN1 (netrin 1): score 0.30; CTD; 1 papers
- MYL9 (myosin light chain 9): score 0.30; CTD; 1 papers

UMLS: C0472388
